Organism: Macaca mulatta
Source: Gene Ontology annotations
Aspect: cellular component
Evidence codes: IBA biological aspect of ancestor; IEA electronic annotation; ISS sequence or structural similarity

Genes annotated directly (4):
- A0A5F7ZAL9: part of, IEA
- ANG (angiogenin): part of, ISS
- LOC114672186: part of, IBA
- LOC720791: part of, IBA

GO term: angiogenin-PRI complex
A stable heterodimer of angiogenin and placental ribonuclease inhibitor; interaction between angiogenin and PRI prevents angiogenin binding to its receptor to stimulate angiogenesis.
Identifier: GO:0032311
Synonyms: angiogenin-placental ribonuclease inhibitor complex
Parent terms: is a extracellular protein-containing complex
